Organism: Mus musculus
Source: Mouse Genome Informatics, Mammalian Phenotype annotations of single-gene genotypes

Genes whose perturbation gives this phenotype (8):
- Phlda2 (pleckstrin homology like domain, family A, member 2): Phlda2<tm1Bty>/Phlda2<tm1Bty> PMID:12032310; Phlda2<tm2Bty>/Phlda2<tm2Bty> PMID:12032310
- Cited1 (Cbp/p300-interacting transactivator with Glu/Asp-rich carboxy-terminal domain 1): Cited1<tm1Dunw>/Y PMID:14673158
- Csf2 (colony stimulating factor 2 (granulocyte-macrophage)): Csf2<tm1Ard>/Csf2<tm1Ard> PMID:9915988
- Nodal (nodal growth differentiation factor): Nodal<TgR(MPSVNeo)413.dRob>/Nodal<tm1Mku> PMID:11456449
- Arid1a (AT-rich interaction domain 1A): Arid1a<m1Mag>/Arid1a<m1Mag> PMID:23129809
- Plac1 (placental specific protein 1): Plac1<tm1(KOMP)Vlcg>/Plac1<tm1(KOMP)Vlcg> PMID:22729990; Plac1<tm1(KOMP)Vlcg>/Plac1<+> PMID:22729990; Plac1<tm1(KOMP)Vlcg>/Y PMID:22729990
- Nrk (Nik related kinase): Nrk<tm1Mkom>/Nrk<tm1Mkom> PMID:21715335; Nrk<tm1Mkom>/Y PMID:21715335; Nrk<tm1Mkom>/Nrk<+> PMID:21715335
- Hsd17b2 (hydroxysteroid (17-beta) dehydrogenase 2): Hsd17b2<tm1Mpo>/Hsd17b2<tm1Mpo> PMID:18048640

Phenotype: increased spongiotrophoblast size
greater size of the middle layer of the placenta between the outermost giant cells and the innermost labyrinth layer; it has a structural role and also produces several layer-specific secreted factors
Identifier: MP:0012098
Synonyms: enlarged spongiotrophoblast layer; expanded spongiotrophoblast layer
Parent terms: is a abnormal spongiotrophoblast size
